Mitochondrial oxphos complex assembly factors (OXP-AF)
Drosophila melanogaster, FlyBase gene groups

Identifier: FBgg0002040
Child terms with annotated genes: Mitochondrial proton-transporting atp synthase complex assembly factors (MCV-AF) (6); Mitochondrial respiratory chain complex assembly factors (MC-AF) (61)

Mitochondrial proton-transporting atp synthase complex assembly factors (MCV-AF) (6):
- CG10340 (uncharacterized protein)
- l(2)k14505 (lethal (2) k14505)
- CG11699 (uncharacterized protein)
- CG5131 (uncharacterized protein)
- CG7506 (uncharacterized protein)
- CG34117 (uncharacterized protein)

Mitochondrial respiratory chain complex assembly factors (MC-AF) (61):
- 140up (upstream of RpII140)
- Bcs1 (Bcs1 chaperone)
- Ccdc56 (Coiled-coil domain containing 56)
- Cep89 (Centrosomal protein 89kDa)
- CG11562 (uncharacterized protein)
- CG11722 (uncharacterized protein)
- CG11825 (uncharacterized protein)
- CG12107 (uncharacterized protein)
- CG12895 (uncharacterized protein)
- CG12935 (uncharacterized protein)
- CG13018 (uncharacterized protein)
- CG13392 (uncharacterized protein)
- CG14483 (uncharacterized protein)
- CG14757 (uncharacterized protein)
- CG15283 (uncharacterized protein)
- CG15386 (uncharacterized protein)
- CG15653 (uncharacterized protein)
- CG17726 (uncharacterized protein)
- CG17734 (uncharacterized protein)
- CG17776 (uncharacterized protein)
- CG17996 (uncharacterized protein)
- CG30373 (uncharacterized protein)
- CG31913 (uncharacterized protein)
- CG3270 (uncharacterized protein)
- CG34150 (uncharacterized protein)
- CG34229 (uncharacterized protein)
- CG34242 (uncharacterized protein)
- CG4042 (uncharacterized protein)
- CG4186 (uncharacterized protein)
- CG42375 (uncharacterized protein)
- CG42376 (uncharacterized protein)
- CG42380 (uncharacterized protein)
- CG42496 (uncharacterized protein)
- CG43346 (uncharacterized protein)
- CG44194 (uncharacterized protein)
- CG4627 (uncharacterized protein)
- CG46459 (uncharacterized protein)
- CG4942 (uncharacterized protein)
- CG5569 (uncharacterized protein)
- CG7506 (uncharacterized protein)
- CG8067 (uncharacterized protein)
- CG9921 (uncharacterized protein)
- CIA30 (Complex I intermediate-associated protein, 30 kDa)
- Coa7 (Cytochrome c oxidase assembly factor 7)
- Cox11 (Cytochrome c oxidase copper chaperone COX11)
- Cox17 (Cytochrome c oxidase copper chaperone COX17)
- ECSIT (ECSIT)
- Egm (Enigma)
- l(2)37Bb (lethal (2) 37Bb)
- l(3)87Df (lethal (3) 87Df)
- l(3)neo43 (lethal (3) neo43)
- Nubpl (NUBP iron-sulfur cluster assembly factor, mitochondrial)
- Scox (Synthesis of cytochrome c oxidase)
- Sdhaf3 (Succinate dehydrogenase assembly factor 3)
- sicily (severe impairment of CI with lengthened youth)
- Sirup (Starvation-upregulated protein)
- sloth1 (sloth 1)
- sloth2 (sloth 2)
- Surf1 (Surfeit 1)
- Ttc19 (Tetratricopeptide repeat domain 19)
- Uqcc1 (Ubiquinol-cytochrome c reductase complex assembly factor 1)
